20460173-ImmPortCytokines
Homo sapiens, Harmonizome dataset GeneSigDB Published Gene Signatures

Study: PMID:20460173
Link: http://genesigdb.org/genesigdb/signaturedetail.jsp?signatureId=20460173-ImmPortCytokines
Set type: PubMedID
Association: gene-PubMedID associations by PubMedID of publication reporting gene signature
Measurement: association by data aggregation

Genes (439):
SEMA4C, DEFA1B, IFNK, NPY, INHBA, CCL19, INHBC, PDGFRA, BMP15, GHRH, GRP, SEMA3C, CLEC11A, GHRL, FGF6, CMTM6, IFNA5, TNFSF13, GAL, LHB, UCN, CTSG, ARTN, AMELX, CXCL1,
THPO, IFNA6, SLURP1, RLN3, CCL5, RETNLB, CXCL8, FLT3LG, MSTN, IL25, CXCL10, SEMA6B, IL19, FGF17, CSF2, RLN1, CCL7, LRSAM1, IL33, ADM, SEMA4D, FAM3D, GIP, IL9, PF4,
SST, TRH, PF4V1, HAMP, IFNA13, EGF, IFNA17, CCL13, GDF10, SLIT1, BMP10, PPBP, IL1A, GDF15, IL36RN, LTBP2, IL12B, IFNA7, RAB4B, CCN3, RNASE2, CCL16, IL23A, BMP8B, CXCL14,
GH1, IFNL3, CALCA, CCL1, INHBE, FGF11, IFNA10, FGF20, CORT, TNFSF14, AIMP1, FGF2, CCL24, IL34, EDN3, TGFB3, BMP3, BDNF, CGB5, CAMP, JAG1, FGF22, BMP1, DEFA5, SEMA5A,
SAA1, FGF12, IL32, PTH2, NENF, IL10, GNRH2, QRFP, INSL3, GUCA2A, VEGFB, CTF1, GDF1, EPO, CCL11, FGF3, CCL20, LTBP4, SEMA6C, IFNL1, CAT, LEFTY1, IL36A, SCG2, MDK,
FGF9, IL22, GMFB, IFNA21, XCL1, TGFA, CMA1, CCL3L1, SEMA5B, HBEGF, TNFSF10, CCL21, EDN2, IL2, CD40LG, IL7, NMB, AGRP, FGF4, FSHB, CCL18, CDNF, TNF, UTS2, IAPP,
GALP, TNFSF18, IFNA8, GH2, SEMA4F, TNFSF8, FGF23, GDF7, NTF3, CCL15, GDF6, IL16, XCL2, TGFB2, PTHLH, CMTM8, ADA2, NPPA, TG, GDNF, NRG3, IFNA16, CMTM5, SEMA4G, NAMPT,
SEMA4B, IL12A, TXLNA, SEMA6D, FGF1, SECTM1, FGF19, AZU1, CHGB, FGF18, VEGFD, IL13, SBDS, CCL23, CGB8, NTF4, DEFB4B, CSH2, LIF, DEFB103B, CCN1, BMP6, CALCB, CMTM2, CCL4,
FAM3C, CMTM1, SPP1, IL17D, IL18, CLCF1, ENDOU, EREG, CGB7, PENK, GPI, PDGFRB, LACRT, BTC, FGF8, BMP8A, ADM2, OSM, IL1RN, IL17B, INS-IGF2, RLN2, CD70, CCL25, PROK2,
CCL17, PRLH, PRL, CSPG5, CXCL11, GREM1, SLIT2, CER1, CMTM3, IL5, SEMA3D, ESM1, GDF2, TOR2A, CRH, CXCL13, CXCL6, PMCH, SEMA3F, IL31, CXCL5, NRTN, PGF, VIP, STC2,
IFNA14, TNFSF4, PNOC, BMP2, FGF7, NPPC, PSPN, INSL6, CKLF, AMH, EPGN, SEMA3E, CXCL9, CXCL16, NDP, PTH, PDGFD, TNFSF13B, INHA, TNFRSF11B, POMC, IFNB1, ANGPTL5, LEP, IL4,
IFNW1, PDGFA, NGF, INS, APLN, TSLP, CCL28, GDF11, IL24, NPPB, PYY, CCL4L2, OXT, FGF10, CCL27, TNC, PDGFB, CSF1, IFNA4, BMP7, BMP4, LEFTY2, IGF2, RABEP2, NUDT6,
PDYN, SCGB3A1, C5, CHGA, GMFG, AREG, TAC1, CGB2, IL6, GDF9, GDF5, NTS, LTBP3, KL, TYMP, PDGFRL, INHBB, AGT, IL20, IFNA2, CMTM7, IL36B, NRG2, IGF1, FGF5,
SAA2, GRN, GPHA2, PLAU, VEGFA, UCN3, INSL4, GCG, UTS2B, MYDGF, IL1B, SEMA4A, SEMA3G, CCL8, AVP, FASLG, ADIPOQ, VEGFC, IL6ST, CXCL17, NRG1, ANGPTL7, CCN2, AMBN, PTN,
CXCL2, GAST, IL27, IFNA1, FAM3B, PDGFC, TNFSF11, GNRH1, CCL22, GREM2, SEMA3A, MANF, DEFB104B, CCL3, IL17A, CCL2, IL17F, CCL14, CCL26, HTN3, MIF, FGF21, C3, LECT2, SEMA7A,
LTBP1, LTA, IFNE, TNFSF9, RETN, DEFA3, CX3CL1, IL38, VGF, LTB, IL26, CGA, GKN1, DEFB1, UCN2, IL3, SEMA6A, NODAL, SCT, CMTM4, NRG4, EBI3, FGF14, IL36G, STC1,
TSHB, CNTF, IL11, TNFSF12, HGF, REG1A, CSF3, CCK, OSTN, DKK1, GDF3, CD320, S100A6, OSGIN1, BMP5, EDN1, IL37, OGN, PROK1, CXCL3, CXCL12, CSH1, IL21, HDGF, KITLG,
RABEP1, NPFF, JAG2, IFNG, MLN, FGF13, INSL5, IL15, IL17C, TGFB1, IFNL2, SEMA3B, TNFSF15, PPY
